# CPSF4

Organism: Homo sapiens
Source: Harmonizome dataset Pathway Commons Protein-Protein Interactions
Set type: interacting protein
Association: protein-protein associations from low-throughput or high-throughput protein-protein interaction data
Measurement: association by data aggregation

cleavage and polyadenylation specific factor 4, 30kDa. Inhibition of the nuclear export of poly(A)-containing mRNAs caused by the influenza A virus NS1 protein requires its effector domain. The NS1 effector domain functionally interacts with the cellular 30 kDa subunit of cleavage and polyadenylation specific factor 4, an essential component of the 3' end processing machinery of cellular pre-mRNAs. In influenza virus-infected cells, the NS1 protein is physically associated with cleavage and polyadenylation specific factor 4, 30kD subunit. Binding of the NS1 protein to the 30 kDa protein in vitro prevents CPSF binding to the RNA substrate and inhibits 3' end cleavage and polyadenylation of host pre-mRNAs. Thus the NS1 protein selectively inhibits the nuclear export of cellular, and not viral, mRNAs. Multiple alternatively spliced transcript variants that encode different isoforms have been described for this gene. [provided by RefSeq, Jul 2008] (NCBI Entrez Gene Database, 10898)

Genes (554):
EXOC2 RPL4 CHEK1 SMC1A PDLIM7 EXOC7 PRPF19 HNRNPC INTS1 POGZ AURKA CDC23 NELFCD XRCC6 RANGAP1 SMC4 PDCD6IP RACGAP1 SMC3 PURA RBM45 SETX FERMT1 RUVBL1 SMCHD1
RFC2 OXSR1 CHD4 TRIM28 XRN2 DSP INTS13 NUP153 HNRNPA1 FANCI CSTF2T MLH1 CHD8 RBBP5 CCT8 HUWE1 RING1 NACC1 BUB1 PARVA CDK3 SMARCE1 RFC3 NR2C2 DDX41
ARF5 SART1 FUBP1 ANLN SCYL2 HSP90AA1 EIF3E TAOK1 NR2F6 EIF2S2 FIP1L1 KPNA1 EIF4A1 PABPN1 ELAVL1 DDX19A NOLC1 SMARCC2 ARFGEF2 LRWD1 PUM2 PSMD12 LUC7L2 AP1B1 WIZ
CCT4 DDX23 EIF3G SNUPN CTTN HDLBP CDC5L HSPB1 RBM10 DNM2 HSP90AB1 EPPK1 ORC3 GEMIN4 NCOR1 DCTN1 POLR2E TARDBP SEC23B DYNC1LI2 MBD3 AHNAK PRKDC COPG2 EXOSC6
GNA14 DNM1L HSPD1 CCNT1 PPHLN1 SF3B3 CHERP FEN1 TUT1 KIF21A INTS3 TUBA4A WAPL PKP2 HELLS PSMD2 RBBP6 EIF4A3 PSMD1 ANAPC1 NFIC RUVBL2 WDR33 KIF11 USP48
IPO9 HNRNPA3 PAXIP1 RNF2 NSUN5 TUBB HSPA12A OLA1 ABCF3 TRAP1 SQSTM1 SMARCD1 CDC27 RPLP0 SRSF2 RBM15 DOCK1 SYMPK DDX19B HNRNPH1 PLRG1 INTS12 SND1 RFC5 SRSF11
RCOR1 METTL13 ACTR2 MAP2K2 HNRNPAB PARP4 HNRNPR PUF60 RIOK1 PSMC1 MDN1 CDC16 UBE2M NCAPG DPF2 KPNA2 EFTUD2 KIF4A RPS14 YY1 DDX5 DIAPH3 ZNF326 RPS6KA4 RPL31
RRAGA BZW2 UBL4A PSMC3 SMARCC1 EXOSC10 SNRNP40 THOC1 ZNF30 SMARCA5 BRIX1 GATAD2B FASN CDK12 CSTF3 SRSF6 HIRA ACTR1A RPL12 BUB1B YTHDC2 UBE2Q1 ATRX MSH6 POLR1C
SLC12A9 NDC80 GTF3C1 SEPTIN7 MORF4L2 UNC45A PTBP1 COPB2 KIF2C DYNC1H1 PSMC2 PRPF6 NIBAN2 DDX46 SEH1L CHD3 SRSF3 ACTL6A GULP1 EIF4G2 ZCCHC8 PABPC1 PRPF40A RPL13 ARID1A
ILF3 TRUB1 CCT6A CUL1 TUBB1 ARHGEF1 PFKM DNAJA1 TUBGCP2 RBM14 SMARCAD1 MAD1L1 CHD7 KPNB1 PHGDH DRG1 MYO15B RALY UPF1 ZNF638 GCN1 CAPG ANXA7 HDAC2 RBM17
BUB3 CSK SPTAN1 SMC2 SF3B1 EIF3I U2AF2 CCT7 RPL3 RPL22 TAF12 RPL7A UBC TUBGCP3 DOCK2 RPL8 RPS25 BTAF1 HNRNPA0 AURKB DMAP1 CLP1 DDX39A CCNB1 COPB1
KIFBP ROCK2 BCLAF1 TBL1XR1 RBBP7 MARK3 HSPA8 UBA5 CKAP5 MYH9 SKIC8 NUF2 CDK9 POLD1 EEFSEC NUP37 SEC31B MED4 RPL36 EIF5B SNW1 TLN1 DDX21 ABCF1 LMNA
PSMD13 TAF1 COPS6 CPSF1 ACTB THRAP3 TAF9 IQGAP1 NR2F2 NCOR2 SNRNP70 ADNP EXOC3 SRRM2 HNRNPM LUC7L TRIP13 DCTN2 POLR2A BCAS2 NCAPH SYNCRIP GTPBP4 ETF1 DIDO1
PIK3R4 ARCN1 SHOC2 DHX15 HLTF TUBB4B TUBB3 SNRNP200 SUGT1 DIAPH1 TRIP12 HDAC1 SMARCB1 MTA2 NCAPD2 DEPDC7 CAPZA1 MLKL SPTBN1 ILK FYTTD1 SON PBRM1 MRE11 AP3B1
SRP72 KDM1A NIPBL VPS33B PSMC6 SF3A1 EXOC5 SHROOM3 EIF3H VIM RFC4 SNRPD3 AQR RBMX LDLRAP1 NUCLEOLIN HTATSF1 GATAD2A COPG1 DDX17 EIF2S3 TUFM WDR18 SMN2 COPA
APBB1IP HNRNPU U2SURP UPF2 SFPQ SEPTIN9 ARF4 EHD1 CSE1L VASP BLM PKN2 TCP1 MTREX NUDC CCT3 WDR5 MSH2 RPL23A BABAM1 SNRPB2 MATR3 G3BP2 TNPO3 NELFB
RAE1 PRPF8 DDX1 MAP2K3 RIF1 NUP155 UBE2N MAGED2 LRRC47 KMT2D PCBP2 TTK COPS5 PAK4 ATR SRP68 IK KHDRBS1 CDC73 THOC2 PAK1 DHX8 CHD1L DDX39B TWF1
EXOC4 EPS8L2 PSMD11 RPL19 CCT5 RANBP2 RPS6KB2 SF3A3 EHD4 RPS19 API5 PSMC4 RAD21 CPSF2 HBS1L SF3B4 EXOC1 RBM7 PKP3 KIF27 PLK1 YBX3 DDX42 GTF2I CDKN2AIP
KTI12 PPP2R1B USP39 CCT2 GTF3C2 PFKP XPO6 PCF11 PARVB MAP2K7 HSP90B1 PRKAG1 MVP PSMC5 PELP1 PLEC ECT2 HNRNPD MDC1 AFG2A VRK1 IPO5 GSPT1 DDX3X NONO
ARHGEF2 CTNNA1 U2AF1 TUBA3E NBN EEF1A1 RPS18 CPSF3 LIMS1 TSG101 RBM4 ARAP1 PNN CSTF2 CAND1 ACIN1 CNOT1 STAG1 BZW1 CDK1 RAD50 RAD18 CLK2 ETV6 HNRNPA2B1
ILF2 TMPO DNAJC13 SRSF1 EBNA1BP2 SRP19 SUPV3L1 EIF2S1 MORF4L1 SMARCA2 TUBG1 AFG2B RTCB EIF3L HIP1R GTF3C4 FUS SRP54 SETD2 FHOD1 DHX9 BCL7C PWP1 GTF3C3 HNRNPF
POLE RBM39 NSF BAZ1A HSPA5 ATM SRSF7 PPP1CA SRRM1 SF3B2 GSDME UCHL5 CPNE3 PICALM HNRNPK PSME3 RPS3 ENAH TIAL1 SRSF5 PPP2R1A TOX4 CPSF7 BRD8 COPS3
ORC2 LRRC40 NPM1 PSMD3

Link: http://www.ncbi.nlm.nih.gov/gene/10898
